Organism: Mus musculus
Source: Enrichr library MGI Mammalian Phenotype Level 4 2024
Set type: genes associated with a phenotype
Resource: http://www.informatics.jax.org/

Genes (23):
- Abca12 (ATP-binding cassette, sub-family A member 12)
- Acer1 (alkaline ceramidase 1)
- Alox12b (arachidonate 12-lipoxygenase, 12R type)
- Hap1 (huntingtin-associated protein 1)
- Aqp2 (aquaporin 2)
- Avpr2 (arginine vasopressin receptor 2)
- Card14 (caspase recruitment domain family, member 14)
- Cyp7a1 (cytochrome P450, family 7, subfamily a, polypeptide 1)
- Dgat2 (diacylglycerol O-acyltransferase 2)
- Egfr (epidermal growth factor receptor)
- Foxp3 (forkhead box P3)
- Gba1 (glucosylceramidase beta 1)
- Gsdma (gasdermin A)
- Lbr (lamin B receptor)
- Mir205 (microRNA 205)
- Nfkbia (nuclear factor of kappa light polypeptide gene enhancer in B cells inhibitor, alpha)
- Pcca (propionyl-Coenzyme A carboxylase, alpha polypeptide)
- Pnpla1 (patatin-like phospholipase domain containing 1)
- Prss8 (serine protease 8 (prostasin))
- Scd1 (stearoyl-Coenzyme A desaturase 1)
- Sdr9c7 (4short chain dehydrogenase/reductase family 9C, member 7)
- St14 (suppression of tumorigenicity 14 (colon carcinoma))
- Trpv3 (transient receptor potential cation channel, subfamily V, member 3)

Set: Dry Skin MP:0003853
